Organism: Homo sapiens
Source: miEAA, GO Annotations indirect mature

microRNAs (27):
hsa-miR-151a-5p, hsa-miR-6808-3p, hsa-miR-200b-5p, hsa-miR-200a-5p, hsa-miR-335-5p, hsa-miR-4691-5p, hsa-miR-34a-5p, hsa-miR-134-5p, hsa-miR-5695, hsa-miR-6828-5p, hsa-miR-671-5p, hsa-miR-6792-3p, hsa-miR-6079, hsa-miR-26b-5p, hsa-miR-3118, hsa-miR-758-3p, hsa-miR-7159-3p, hsa-miR-3164, hsa-miR-3135b, hsa-miR-200b-3p, hsa-miR-2113, hsa-miR-6820-3p, hsa-miR-4482-3p, hsa-miR-200c-3p, hsa-miR-1-3p,
hsa-miR-1287-5p, hsa-miR-5010-3p

microRNA set: embryonic foregut morphogenesis (GO:0048617)
